Gene-disease associations from all sources, text mining included, DisGeNET
Organism: Homo sapiens
Each line gives the genes, then the name.

NOD2 -> CROHN DISEASE-ASSOCIATED GROWTH FAILURE, SUSCEPTIBILITY TO (finding)
CD55 -> CROMER BLOOD GROUP SYSTEM, Dr(a-) PHENOTYPE
FGFR3 -> CROUZON SYNDROME WITH ACANTHOSIS NIGRICANS (disorder)
GLI2, SMO -> CULLER-JONES SYNDROME
ATR -> CUTANEOUS TELANGIECTASIA AND CANCER SYNDROME, FAMILIAL
ELN -> CUTIS LAXA, AUTOSOMAL DOMINANT 1
ALDH18A1 -> CUTIS LAXA, AUTOSOMAL DOMINANT 3
EFEMP2, MUS81 -> CUTIS LAXA, AUTOSOMAL RECESSIVE, TYPE IB
ATP6V1E1, ATP6V1A, ATP6V0A2 -> CUTIS LAXA, AUTOSOMAL RECESSIVE, TYPE IIC
ATP6V1A, ATP6V1E1, ATP6V0A2 -> CUTIS LAXA, AUTOSOMAL RECESSIVE, TYPE IID
PYCR1 -> CUTIS LAXA, AUTOSOMAL RECESSIVE, TYPE IIIB
HBG2 -> CYANOSIS, TRANSIENT NEONATAL
NAT2 -> CYP1A2 polymorphism
CYP2B6, FANCC -> CYP2B6 polymorphism
CYP2D6 -> CYP2C19 poor metaboliser status
CYP2C9, VKORC1, CYP2B6 -> CYP2C9 polymorphism
SLC9A3, CFM1, SLC6A14, SLC26A9, TGFB1 -> CYSTIC FIBROSIS MODIFIER 1
CDC73 -> CYSTIC PARATHYROID ADENOMA, SOMATIC
CTNS -> CYSTINOSIS, ATYPICAL NEPHROPATHIC (disorder)
COX1 -> CYTOCHROME c OXIDASE I DEFICIENCY
LPAR1, CETN2 -> Cacosmia
NF1, MAP2K2, SPRED1 -> Cafe-au-lait macules with pulmonary stenosis
RYR2 -> Caffeine dependence
ADORA1, CASP9, TPH2 -> Caffeine withdrawal
ATXN2 -> Calcaneal apophysitis
SNRPB -> Calcaneal epiphyseal stippling
FGFR1, FGFR2 -> Calcaneonavicular fusion
ACE, IL10, LPA -> Calcific stenosis
HSD17B4, GNPAT, EBP -> Calcific stippling
PEX7 -> Calcific stippling of infantile cartilaginous skeleton
CTSK, ESR1, SPP1 -> Calcific tendinitis
NT5E, ABCC6, ABCB6 -> Calcification of Joints and Arteries
HGD, MGP, ANKH -> Calcification of cartilage
DPEP1, PTPN6, NR0B2, ADAMTS7 -> Calcification of muscle
MGP, ZBTB20 -> Calcification of the auricular cartilage
PDGFB, PDGFRB, SLC20A2 -> Calcification of the small brain vessels
LBR, DDR2, EBP -> Calcification of trachea
PCYT1A, CERNA3 -> Calcified aneurysm
AMBN, PTCH1 -> Calcifying Epithelial Odontogenic Tumor
CD34, EGFR, ESR1, VIM, TMCO1 -> Calcifying Fibrous Pseudotumor
